catalytic step 2 spliceosome
Mus musculus, Gene Ontology annotations

A spliceosomal complex that contains three snRNPs, including U5, bound to a splicing intermediate in which the first catalytic cleavage of the 5' splice site has occurred. The precise subunit composition differs significantly from that of the catalytic step 1, or activated, spliceosome, and includes many proteins in addition to those found in the associated snRNPs.

Identifier: GO:0071013
Parent terms: is a spliceosomal complex; is a catalytic complex
Child terms with annotated genes: U2-type catalytic step 2 spliceosome (45); U12-type catalytic step 2 spliceosome (42)
Aspect: cellular component
Evidence codes: IBA biological aspect of ancestor; IEA electronic annotation; ISO sequence orthology; ISS sequence or structural similarity

Genes annotated directly (3):
- Cdc40 (cell division cycle 40): part of, IEA; IBA; ISO
- Dhx16 (DEAH-box helicase 16): part of, IBA; IEA
- Rbmxl1 (RNA binding motif protein, X-linked like-1): part of, ISS; ISO

Genes annotated directly: part of, IEA; ISO (26):
Cactin, Crnkl1, Ddx41, Dhx38, Gpatch1, Hnrnpf, Hnrnpu, Magoh, Mtrex, Ppwd1, Prpf19, Prpf4b, Raly, Rbm22, Sart1, Sf3a3, Sf3b3, Slu7, Snrnp200, Snrpa1, Snrpb2, Srrm2, Srsf1, Tfip11, U2af1,
Xab2

Genes annotated directly: part of, IBA; IEA; ISO (26):
- Cwc27 (CWC27 spliceosome-associated protein)
- Cwc15 (CWC15 spliceosome-associated protein)
- Sf3a1 (splicing factor 3a, subunit 1)
- Snrpb (small nuclear ribonucleoprotein B)
- Prpf8 (pre-mRNA processing factor 8)
- Isy1 (spliceosome associated protein)
- Hnrnpa1 (heterogeneous nuclear ribonucleoprotein A1)
- Ppil3 (peptidylprolyl isomerase (cyclophilin)-like 3)
- Hnrnpa2b1 (heterogeneous nuclear ribonucleoprotein A2/B1)
- Dhx8 (DEAH-box helicase 8)
- Ppil1 (peptidylprolyl isomerase (cyclophilin)-like 1)
- Zcchc8 (zinc finger, CCHC domain containing 8)
- Ddx23 (DEAD box helicase 23)
- Lsm3 (LSM3 homolog, U6 small nuclear RNA and mRNA degradation associated)
- Ppie (peptidylprolyl isomerase E (cyclophilin E))
- Aqr (aquarius)
- Dhx35 (DEAH-box helicase 35)
- Sf3b2 (splicing factor 3b, subunit 2)
- Wdr83 (WD repeat domain containing 83)
- Frg1 (FSHD region gene 1)
- Syf2 (SYF2 homolog, RNA splicing factor (S. cerevisiae))
- Snrpd3 (small nuclear ribonucleoprotein D3)
- Prpf6 (pre-mRNA splicing factor 6)
- Snrnp40 (small nuclear ribonucleoprotein 40 (U5))
- Plrg1 (pleiotropic regulator 1)
- Snrpd2 (small nuclear ribonucleoprotein D2)

Genes annotated directly: part of, IBA; ISO (13):
Ess2, Eif4a3l1, Cwc22, Snrpg, Snrpd1, Snrpf, Cwc22rt3, Eif4a3l2, Hnrnpa3, Eif4a3, Sf3b1, Pnn, Sf3a2

Genes annotated directly: part of, ISO (24):
Cdc5l Hnrnph1 Rbm8a Cdc5lrt9 Syncrip Alyref Alyref2 Snrpe Pabpc6 Gm7324 Hnrnpk Lsm2 Eftud2 Alyreffm3 Pabpc1 Hnrnpc Hnrnpm Alyreffm1 Snw1 Srrm1 Hnrnpr Rbmx Ddx5 Cdc5lrt8

Genes annotated directly: part of, IBA (7):
- Bcas2 (BCAS2 pre-mRNA processing factor)
- Lsm7 (LSM7 homolog, U6 small nuclear RNA and mRNA degradation associated)
- Phf5a (PHD finger protein 5A)
- Ppil2 (peptidylprolyl isomerase (cyclophilin)-like 2)
- Rbm44 (RNA binding motif protein 44)
- Rbmx2 (RNA binding motif protein, X-linked 2)
- Snrpn (small nuclear ribonucleoprotein N)

Further genes annotated to more specific terms (17):
Sf3b5, Bud31, Scnm1, Bud13, Rnf113a2, Snip1, Armc7, Prkrip1, Sf3b4, Rnf113a1, Sf3b6, Nkap, Fam32a, Gpkow, Casc3, Cript, Rbm48
